Organism: Drosophila melanogaster
Source: Alliance of Genome Resources disease annotations
Evidence codes: IEA electronic annotation

Associated genes (5):
- Muc11A (Mucin 11A): marker via orthology, IEA based on MUC1 (Hsa)
- Muc12Ea (Mucin 12Ea): marker via orthology, IEA based on MUC1 (Hsa)
- Nos (Nitric oxide synthase): marker via orthology, IEA based on Nos2 (Rno)
- Odc1 (Ornithine decarboxylase 1): marker via orthology, IEA based on Azin1 (Rno)
- Odc2 (Ornithine decarboxylase 2): marker via orthology, IEA based on Azin1 (Rno)

Disease: pneumocystosis
An opportunistic mycosis that is located in lungs, but can also occur in eyes, ears, skin, thyroid, pituitary, palate, parathyroid, esophagus, pleura, heart, liver, spleen, small intestine, adrenals, kidneys, bone marrow, and lymph nodes, has material basis in Pneumocystis jirovecii that effects interstitial and alveolar tissues and has symptom nonproductive cough, has symptom shortness of breath, and has symptom fever.
Identifier: DOID:11339
Synonyms: Pneumocystis carinii Pneumonia; Pneumocystis jirovecii pneumonia; Pneumocystis pneumonia; Pneumocystis Pneumonias; Pneumocystoses; Pneumocystosis pneumonia
Parent terms: is a opportunistic mycosis; is a pneumonia; is a Fungal Lung Diseases; is a Pneumocystis Infections
